Organism: Homo sapiens
Source: Rat Genome Database disease ontology annotations
Evidence codes: IDA direct assay; ISO sequence orthology

Genes annotated directly (3):
- TPH2 (tryptophan hydroxylase 2): ISO PMID:36750928
- HTR1A (5-hydroxytryptamine receptor 1A): ISO PMID:27760517
- ACHE (acetylcholinesterase (Yt blood group)): disease progression, IDA PMID:8043620

Further genes annotated to more specific terms (29):
- AGER (advanced glycosylation end-product specific receptor)
- AGTR1 (angiotensin II receptor type 1)
- AKT1 (AKT serine/threonine kinase 1)
- APP (amyloid beta precursor protein)
- BACE1 (beta-secretase 1)
- BAX (BCL2 associated X, apoptosis regulator)
- BCL2 (BCL2 apoptosis regulator)
- BDNF (brain derived neurotrophic factor)
- CASP3 (caspase 3)
- CREB1 (cAMP responsive element binding protein 1)
- GDNF (glial cell derived neurotrophic factor)
- HMGB1 (high mobility group box 1)
- IGF1 (insulin like growth factor 1)
- IGFBP7 (insulin like growth factor binding protein 7)
- IL1B (interleukin 1 beta)
- IL1RN (interleukin 1 receptor antagonist)
- IL6 (interleukin 6)
- IREB2 (iron responsive element binding protein 2)
- MAPK1 (mitogen-activated protein kinase 1)
- MAPK3 (mitogen-activated protein kinase 3)
- MIR320A (microRNA 320a)
- NGF (nerve growth factor)
- NR3C1 (nuclear receptor subfamily 3 group C member 1)
- NR3C2 (nuclear receptor subfamily 3 group C member 2)
- NTRK2 (neurotrophic receptor tyrosine kinase 2)
- PIK3CB (phosphatidylinositol-4,5-bisphosphate 3-kinase catalytic subunit beta)
- TLR2 (toll like receptor 2)
- TLR4 (toll like receptor 4)
- TNF (tumor necrosis factor)

Disease: subacute delirium
A disorder characterized by CONFUSION; inattentiveness; disorientation; ILLUSIONS; HALLUCINATIONS; agitation; and in some instances autonomic nervous system overactivity. It may result from toxic/metabolic conditions or structural brain lesions. (From Adams et al., Principles of Neurology, 6th ed, pp411-2)
Identifier: DOID:8645
Synonyms: delirium; Delirium of Mixed Origin; Mixed Origin Delirium; mixed origin deliriums; subacute deliriums
Parent terms: is a cognitive disorder; is a substance-induced psychosis; is a Confusion
Child terms with annotated genes: Postoperative Cognitive Dysfunction (29)
